GW0742
Homo sapiens, DSigDB

Evidence: PubChem bioassay activity

Targets (9):
- PPARG (peroxisome proliferator activated receptor gamma): Ratio Potency (uM) 1.1391 uM; Potency 2.4541 uM
- VDR (vitamin D receptor): Potency 19.9526 uM; Potency 25.1189 uM
- HPGD (15-hydroxyprostaglandin dehydrogenase): Potency 10.0 uM
- NR1I2 (nuclear receptor subfamily 1 group I member 2): Potency 44.6684 uM
- NFE2L2 (NFE2 like bZIP transcription factor 2): Potency 68.5896 uM
- KAT2A (lysine acetyltransferase 2A): Potency 31.6228 uM
- CYP3A4 (cytochrome P450 family 3 subfamily A member 4): Potency 7.9433 uM
- MYC (MYC proto-oncogene, bHLH transcription factor)
- PPARD (peroxisome proliferator activated receptor delta): Ratio Potency (uM) 0.001 uM
